# manganese ion transport

Organism: Rattus norvegicus
Source: Gene Ontology annotations
Aspect: biological process
Evidence codes: IBA biological aspect of ancestor; IEA electronic annotation; ISO sequence orthology; ISS sequence or structural similarity

The directed movement of manganese (Mn) ions into, out of or within a cell, or between cells, by means of some agent such as a transporter or pore.

Genes annotated directly (9):
- Atp2c1 (ATPase secretory pathway Ca2+ transporting 1): involved in, ISS; IBA; ISO
- Atp2c2 (ATPase secretory pathway Ca2+ transporting 2): involved in, IBA
- Trpc7 (transient receptor potential cation channel, subfamily C, member 7): acts upstream of or within, ISO
- Trpm2 (transient receptor potential cation channel, subfamily M, member 2): acts upstream of or within, ISO
- Tmem165 (transmembrane protein 165): involved in, ISS; IEA; ISO
- Slc11a2 (solute carrier family 11 member 2): involved in, IBA; ISO
- Slc41a2 (solute carrier family 41 member 2): involved in, ISO
- Slc30a10 (solute carrier family 30, member 10): involved in, IBA; IEA; ISO
- Slc11a1 (solute carrier family 11 member 1): acts upstream of or within, ISO | involved in, ISS; IBA; ISO

Further genes annotated to more specific terms (3):
Ryr2, Slc39a8, Slc39a14

Identifier: GO:0006828
Parent terms: is a transition metal ion transport
Child terms with annotated genes: manganese ion transmembrane transport (10)
